Compound: carbachol
Species: Homo sapiens
Database: DSigDB
Evidence: approved drug, PubChem bioassay activity

Targets (9):
- TRHR (thyrotropin releasing hormone receptor)
- P2RY2 (purinergic receptor P2Y2)
- CHRM5 (cholinergic receptor muscarinic 5)
- CHRM4 (cholinergic receptor muscarinic 4): Ki 0.024 uM; IC50 0.05012 uM; Ki 2.6 uM; Ki 6.30957 uM
- CHRM2 (cholinergic receptor muscarinic 2): Ki 0.02 uM; Ki 0.038 uM; IC50 0.0631 uM; IC50 0.13 uM
- MRGPRX1 (MAS related GPR family member X1)
- CHRM1 (cholinergic receptor muscarinic 1): Ki 0.17 uM; EC50 0.25 uM; Ki 38.0189 uM
- PLCG1 (phospholipase C gamma 1)
- CHRM3 (cholinergic receptor muscarinic 3): EC50 10.6 uM; EC50 15.0 uM; Ki 43.6516 uM
